PMC2864813__F4a
Homo sapiens, Harmonizome dataset PFOCR Pathway Figure Associations 2023

Substance P in Polymicrobial Sepsis: Molecular Fingerprint of Lung Injury in Preprotachykinin-A-/- Mice (Pathway Figure Optical Character Recognition, )

Study: PMC2864813
Link: https://pfocr.wikipathways.org/figures/PMC2864813__F4a.html
Set type: pathway

Genes (14):
- S100A8 (S100 calcium binding protein A8)
- SAA2 (serum amyloid A2)
- SOCS3 (suppressor of cytokine signaling 3)
- S100A9 (S100 calcium binding protein A9)
- IL1RN (interleukin 1 receptor antagonist)
- FPR1 (formyl peptide receptor 1)
- IL1B (interleukin 1 beta)
- MMP8 (matrix metallopeptidase 8)
- PTPN11 (protein tyrosine phosphatase non-receptor type 11)
- MMP9 (matrix metallopeptidase 9)
- PLAU (plasminogen activator, urokinase)
- CCR1 (C-C motif chemokine receptor 1)
- LCN2 (lipocalin 2)
- CCL13 (C-C motif chemokine ligand 13)
